# MP_ABNORMAL_URINE_PHOSPHATE_LEVEL

Organism: Mus musculus
Source: MSigDB 2026.2.Mm, Mammalian Phenotype Ontology

any change in the amount of phosphate in the urine

Members (16):
- Nherf1 (NHERF family PDZ scaffold protein 1)
- Tmem174 (transmembrane protein 174)
- Hnf1a (HNF1 homeobox A)
- Slc5a2 (solute carrier family 5 (sodium/glucose cotransporter), member 2)
- Whamm (WAS protein homolog associated with actin, golgi membranes and microtubules)
- Kcnk1 (potassium channel, subfamily K, member 1)
- Casr (calcium-sensing receptor)
- Phex (phosphate regulating endopeptidase homolog, X-linked)
- Gprc6a (G protein-coupled receptor, family C, group 6, member A)
- Slc34a2 (solute carrier family 34 (sodium phosphate), member 2)
- Trpv5 (transient receptor potential cation channel, subfamily V, member 5)
- Clcn5 (chloride channel, voltage-sensitive 5)
- Gpr4 (G protein-coupled receptor 4)
- Slc34a1 (solute carrier family 34 (sodium phosphate), member 1)
- Cyp27b1 (cytochrome P450, family 27, subfamily b, polypeptide 1)
- Umod (uromodulin)

Exact source: MP:0002900
